VPS13C
Homo sapiens, Enrichr library BioPlex 2017

Set type: proteins that physically interact with the named protein or belong to its complex
Resource: http://bioplex.hms.harvard.edu/

Genes (15):
ARPC5 DNAJC7 FAF2 FAM78B HMGCLL1 IER3IP1 LGALS12 LINC01587 RAB1A RAB30 RAB9A RNF19B UBXN4 VAPA VAPB
